Organism: Homo sapiens
Source: Harmonizome dataset GeneRIF Biological Term Annotations
Set type: biological term
Association: gene-biological term associations from literature-supported statements describing functions of genes
Measurement: association by literature curation

Genes (141):
ABCB1 ABCC4 AKT1 APEX1 AR ARPC1B ASAH1 ATM AURKB BAG1 BAP1 BAX BCL2 BCL2L1 BIRC2 BIRC5 BNIP3 BRCA1 BSG CA9 CCND1 CD163 CD34 CD44 CDC25A
CDKN1A CDKN2A CHGA CKS1B CLU CSF1R CST3 CTNNB1 CXCL16 CXCL8 CXCR4 DAPK1 EDNRB EGFR ERBB2 ERCC1 ERCC2 ERP29 EZR FAS FASLG FGFR2 FHIT FLT1 GIPC1
GLIPR1 GSTP1 H2AX HGF HIF1A HJURP HMGA2 HMGB1 HSP90B1 HSPA1A HSPA4 HSPB1 ICAM3 IGFBP3 IL6 ITGA2 ITGB1 KDM4C KDR KLK3 LGALS7 LIG3 MAPT MGAT5 MGMT
MIR138-1 MIR210 MIR214 MIR22 MIR494 MIRLET7G MKI67 MMP1 MMP9 MRE11 MSH2 MYC NEIL2 NFKB1 NPM1 PARG PARP1 PEBP4 PGK1 PML PNKP PPARD PRL PROM1 PSMD2
PSMD9 PTEN PTGIS PTGS2 PTMA RAD51 RBM38 REG4 RELB RNASE3 SDC1 SENP1 SIRT1 SKP2 SLC2A1 SLC5A5 SNCA SOD2 SPARCL1 SPINK1 SPP1 TCF7L2 TERT TGFB1 TGM2
TIMP1 TLR4 TLR5 TNFRSF10A TP53 TP73 TXNRD1 VAV1 VEGFA WEE1 WRAP53 XRCC1 XRCC5 XRCC6 YBX1 ZAP70

Gene set: radiotherapy
